Organism: Danio rerio
Source: Gene Ontology annotations
Aspect: biological process
Evidence codes: IEA electronic annotation

Genes annotated directly (2):
- cbsb (cystathionine beta-synthase b): involved in, IEA
- mtrr (5-methyltetrahydrofolate-homocysteine methyltransferase reductase): involved in, IEA

GO term: obsolete L-amino acid metabolic process
OBSOLETE. The chemical reactions and pathways involving an L-amino acid.
Identifier: GO:0170033
Synonyms: L-alpha-amino acid metabolism; L-amino acid metabolism
